abnormal lymph node germinal center morphology
Mus musculus (genes given as human orthologs), Harmonizome dataset MPO Gene-Phenotype Associations

any structural anomaly of the area of the lymph node secondary follicle where antigen-activated B-cell blasts are stimulated by antigens and proliferate, with the immunoglobulin genes undergoing somatic hypermutation, before the cells migrate away as plasma cells or memory cells (Mammalian Phenotype Ontology, MP_0008522)

Link: http://www.informatics.jax.org/searches/Phat.cgi?id=MP:0008522
Set type: phenotype
Association: gene-phenotype associations from phenotyping studies of knockout mice
Measurement: association by various assays depending on phenotype

Genes (20):
BCL6, BHLHE40, BTK, CCR7, CD37, CD40, CD40LG, CDKN2B, CXCL13, IRF4, KLHL6, LAT, NFKB2, POU2AF1, PRKCD, RC3H1, RRAS2, TNF, TRAF2, UNC13D
